Organism: Saccharomyces cerevisiae
Source: YeastEnrichr library InterPro Domains 2019
Set type: genes whose proteins contain a domain or belong to a family

Genes (80):
ADP1, AFG2, AFG3, ARB1, ATM1, ATP2, AUS1, BCS1, BPT1, CAF16, CDC48, CDC6, CTF18, DMC1, DYN1, GCN20, HCS1, HEF3, HSP104, HSP78, MCM3, MCM7, MCX1, MDL1, MDL2,
MGS1, MSP1, NAM7, NEW1, NFT1, ORC1, ORC5, PCH2, PDR10, PDR11, PDR12, PDR15, PDR18, PDR5, PEX1, PEX6, PIM1, PXA1, PXA2, RAD51, RAD57, REA1, RFC1, RFC2, RFC3,
RFC4, RFC5, RIX7, RLI1, RPT1, RPT2, RPT3, RPT4, RPT5, RPT6, RRM3, RVB1, RVB2, SAP1, SEC18, SLH1, SNQ2, SRP101, SRP54, STE6, VMR1, VPS4, YBT1, YCF1, YEF3,
YME1, YOR1, YTA12, YTA6, YTA7

Gene list: AAA+ ATPase domain
